Organism: Homo sapiens
Source: Harmonizome
Disease- or phenotype-causing gene mutations for heritable human diseases or phenotypes curated from biomedical publications

## mental retardation, autosomal recessive, 4
Genes: MRT4

## [bone mineral density qtl 5]
Genes: BMND5

## paroxysmal nonkinesigenic dyskinesia
Genes: PNKD

## arrhythmogenic right ventricular dysplasia 4
Genes: ARVD4

## insulin-like growth factor i, resistance to
Genes: IGF1R

## leukemia, acute promyelocytic, stat5b/rara type
Genes: STAT5B

## tooth agenesis, selective, 6
Genes: LTBP3

## apolipoprotein a-ii deficiency
Genes: APOA2

## van den ende-gupta syndrome
Van den Ende-Gupta syndrome is a very rare syndrome characterized by blepharophimosis, arachnodactyly, joint contractures, and characteristic dysmorphic features. (Orphanet Rare Disease Ontology, Orphanet_2460)
Genes: SCARF2

## osteopetrosis, autosomal recessive 2
Genes: TNFSF11

## spinocerebellar ataxia 6
Genes: CACNA1A

## erythrocyte lactate transporter defect
Genes: SLC16A1

## paget disease, juvenile
Genes: TNFRSF11B

## {rhabdoid tumor predisposition syndrome 2}
Genes: SMARCA4

## muscular dystrophy, congenital, due to itga7 deficiency
Genes: ITGA7

## {podoconiosis, susceptibility to}
Genes: PDCOS

## ?corneal intraepithelial dyskeratosis and ectodermal dysplasia
Genes: NLRP1

## diabetes mellitus, gestational
Genes: GCK

## mhc class ii deficiency, complementation group b
Genes: RFXANK

## tuberous sclerosis-2
Genes: TSC2

## {systemic lupus erythematosus, susceptibility to, 12}
Genes: SLEB12

## insulin resistance, severe, digenic
Genes: PPARG, PPP1R3A

## {memory impairment, susceptibility to}
Genes: BDNF

## diabetes mellitus, noninsulin-dependent, 2
Genes: NIDDM2

## {tsc2 angiomyolipomas, renal, modifier of}
Genes: IFNG

## spermatogenic failure 4
Genes: SYCP3

## {macroglobulinemia, waldenstrom, susceptibility to, 1}
Genes: MYD88

## combined oxidative phosphorylation deficiency 18
Genes: SFXN4

## lung cancer, somatic
Genes: KRAS, MAP3K8, SLC67A1

## trichotillomania
An impulse control disorder that involves the uncontrollable plucking of ones hair. (Human Disease Ontology, DOID_0050587)
Genes: SLITRK1


Collection: OMIM Gene-Disease Associations
